fatty acid elongase complex
Gallus gallus, Gene Ontology annotations

A tetrameric complex of four different subunits which catalyzes the elongation of a fatty acid chain 2 carbon units at a time in the synthesis of very long chain fatty acids.

Identifier: GO:0009923
Parent terms: is a membrane protein complex; is a endoplasmic reticulum protein-containing complex; is a transferase complex; part of endoplasmic reticulum membrane
Aspect: cellular component
Evidence codes: IEA electronic annotation

Genes annotated directly (1):
- HSD17B12 (hydroxysteroid (17-beta) dehydrogenase 12): part of, IEA
